# borate transport

Organism: Homo sapiens
Source: Gene Ontology annotations
Aspect: biological process
Evidence codes: IDA direct assay

The directed movement of borate into, out of or within a cell, or between cells, by means of some agent such as a transporter or pore. Borate is the anion (BO3)3-; boron is a group 13 element, with properties which are borderline between metals and non-metals.

Genes annotated directly (1):
- SLC4A11 (solute carrier family 4 member 11): involved in, IDA PMID:15525507

Identifier: GO:0046713
Parent terms: is a inorganic anion transport
Child terms with annotated genes: borate transmembrane transport (1)
